Organism: Mus musculus
Source: Mouse Genome Informatics, Mammalian Phenotype annotations of single-gene genotypes

Genes whose perturbation gives this phenotype (5):
- Atp2a2 (ATPase, Ca++ transporting, cardiac muscle, slow twitch 2): Atp2a2<tm1Ges>/Atp2a2<+> PMID:11389134
- Hmga2 (high mobility group AT-hook 2): Hmga2<em1Sson>/Hmga2<em1Sson> PMID:34878116
- Lmna (lamin A): Lmna<tm1.1Otin>/Lmna<tm1.1Otin> PMID:29703891
- Asah1 (N-acylsphingosine amidohydrolase 1): Asah1<tm1Medin>/Asah1<tm1Medin> PMID:23681708
- Gnptab (N-acetylglucosamine-1-phosphate transferase, alpha and beta subunits): Gnptab<nym>/Gnptab<nym> PMID:25107912

Phenotype: penis prolapse
inability to withdraw the penis into the prepuce (the fold of skin covering the glans penis), other than a paraphimosis; not to be confused with phimosis
Identifier: MP:0009105
Synonyms: penial prolapse; penile prolapse
Parent terms: is a abnormal penis morphology
